Organism: Homo sapiens
Source: Enrichr library DisGeNET
Set type: genes associated with a disease
Resource: https://www.disgenet.org

Genes (49):
ABCA3, ACTA2, ATP11A, COA5, COA7, COA8, COX10, COX14, COX20, COX6B1, CYB5R3, DNA2, DPP9, DSP, ELN, FAM13A, FASTKD2, FBN1, FOXE3, GYG1, JAK2, LOX, MFAP5, MT-TN, MT-TS1,
MUC5B, MYH11, MYL3, MYLK, PARN, PET100, PRKAR1A, PRKG1, RTEL1, SCO1, SFTPA1, SFTPA2, SFTPC, SH2B3, SMAD3, STN1, TACO1, TERC, TERT, TGFB2, TGFB3, TGFBR1, TGFBR2, TRMT5

Gene list: Dyspnea on exertion
